GO term: biotin transmembrane transporter activity
Species: Mus musculus
Database: Gene Ontology annotations
Description: Enables the transfer of biotin from one side of a membrane to the other. Biotin is cis-tetrahydro-2-oxothieno(3,4-d)imidazoline-4-valeric acid; the (+) enantiomer is very widely distributed in cells and serves as a carrier in a number of enzymatic beta-carboxylation reactions.
Identifier: GO:0015225
Parent terms: is a monocarboxylic acid transmembrane transporter activity; is a vitamin transmembrane transporter activity; is a sulfur compound transmembrane transporter activity
Aspect: molecular function
Evidence codes: IEA electronic annotation; IMP mutant phenotype; ISO sequence orthology; ISS sequence or structural similarity

Genes annotated directly (3):
- Abcg2 (ATP binding cassette subfamily G member 2 (Junior blood group)): enables, IMP PMID:17145775
- Slc5a6 (solute carrier family 5 (sodium-dependent vitamin transporter), member 6): enables, ISS; IEA; ISO
- Slc27a1 (solute carrier family 27 (fatty acid transporter), member 1): enables, IEA; ISO
